Organism: Mus musculus
Source: MSigDB 2026.2.Mm, Mammalian Phenotype Ontology

Members (9):
Ahr, Col1a1, Fas, Igf2r, Jak1, Spi1, Trap1, Trp53, Xylt2

Gene list: MP_LIVER_HYPERPLASIA
increase in the number of normal cells in normal arrangement in the liver, typically resulting in increased size
Exact source: MP:0005141
